Cell type: Mesenchymal cell, Intrahepatic cholangio
Species: Homo sapiens
Database: CellMarker 2.0
Cell Ontology: CL:0008019
Papers: Identification of Four Immune Subtypes Characterized by Distinct Composition and Functions of Tumor Microenvironment in Intrahepatic Cholangiocarcinoma. Hepatology (Baltimore, Md.) 2019 (PMID 31875970)
Tissue: Intrahepatic cholangio
Condition: normal

Marker genes (1):
- vimentin: experiment (PMID 31875970)
